# negative regulation of post-translational protein modification

Organism: Macaca mulatta
Source: Gene Ontology annotations
Aspect: biological process
Evidence codes: IEA electronic annotation

Any process that stops, prevents or reduces the frequency, rate or extent of post-translational protein modification.

Genes annotated directly (3):
- CRTAP (cartilage associated protein): involved in, IEA
- FLCN (folliculin): involved in, IEA
- P3H1 (prolyl 3-hydroxylase 1): involved in, IEA

Further genes annotated to more specific terms (57):
RPS3 GTPBP4 RELA CEP63 GPS2 CTNNB1 LOC720054 PRKCG STK4 CAPN3 ADGRB1 TSPO CDK1 CITED1 ISG15 IVNS1ABP OGT TRIM44 SQSTM1 SPRY2 TTC36 PPIA PARK7 SH3RF2 WNK1
CRY1 CAMLG BAG5 AKT1 UFL1 TRIM21 SIRT7 UBXN1 USP4 VPS28 STK33 TNFAIP3 MINAR1 SVBP SOX7 MARCHF7 FSCB SENP2 BAG2 DNAJA1 U2AF2 SPOPL N4BP1 DCUN1D3 KLHL40
PRKCE TAF1 GNL3L PLAA CEP78 NXN PRMT3

Identifier: GO:1901874
Synonyms: down regulation of post-translational amino acid modification; down regulation of post-translational modification; down regulation of post-translational protein modification; down regulation of posttranslational amino acid modification; down regulation of posttranslational modification; down regulation of posttranslational protein modification
Parent terms: is a negative regulation of protein modification process; is a regulation of post-translational protein modification
Regulates: negatively regulates post-translational protein modification
Child terms with annotated genes: negative regulation of protein modification by small protein conjugation or removal (57)
